Organism: Homo sapiens
Source: TFLink, small- and large-scale evidence (part 2 of 2)

Targets, continued:
CALCA, GLIS2, LASP1, RAD51D, SSX2IP, PHETA1, IZUMO4, CUL2, H2AC25, CERCAM, NF1, SHANK1, CRADD, NOP16, CHCHD6, SIPA1L3, ZNF746, PRDX1, MCCC2, EPOR, PRADC1, ZFYVE16, HJURP, PHOSPHO1, CCDC85C,
REV1, NDST2, SRD5A3, TM6SF2, ING5, ARRDC2, SESN3, CHLSN, EPHA8, RABEP2, PRDX5, C1QL1, TXNIP, PRRC2A, ABHD17B, ACACB, PARK7, NOXA1, TMPRSS13, LRRC14, ALDH1L1, TENT4B, IL33R, IMP3, TMEM144,
ITGAL, FBXO21, MDC1, DNAJC18, TECPR2, NTAN1, GEMIN7, STXBP5L, PROSER3, VPS13D, ERP44, CDK5RAP2, CCR10, TRPV4, TUBB3, SUMO2, TOR1A, CDC25C, HHIPL2, KIZ, CCDC180, FUT8, SLC7A3, SLC5A3, RPL10A,
UBLCP1, RFC3, ZNF101, ADGRG1, ZNF200, PLEKHH3, CASP14, NDUFB10, EMP3, JOSD2, IGFBP4, ZC3H13, AMOT, TOGARAM2, GHRHR, BZW2, GATA2, DENR, VDAC3, CCM2L, SPC24, ASAH2, IMMP1L, MAMSTR, MRPL40,
ARMC9, RTN4, PRDM15, TMED5, PIEZO1, CDPF1, SCAMP5, UBALD2, RUMY1, RBAK, SERPINE2, TNFSF9, CYFIP2, NEDD1, RAD52, MRNIP, GRAMD2A, SMIM29, SYT8, GTF2E1, ITGA7, TMX2, SDK1, MIA, ZNF677,
NFIL3, GLA, GDF1, CDCA7, THAP4, ZNF273, MSN, CPD, IDI1, EXTL1, SSH1, FERMT3, SCGB1A1, GIPC1, HIF1A, RFC5, KCNN4, ING2, GRHPR, BICDL2, CEP350, AFMID, MRPL34, PIANP, CSRP1,
FBXW5, UBE2V2, RALGDS, CCDC9B, ACE, ZNF426, ZER1, FAM184A, ECSIT, DICER1, DNM2, PIP5K1C, DOCK8-AS1, RPL23A, NEURL1B, SHISA5, SULT2B1, FBXO34, ZNF678, PMM1, NR1H3, ANKRD11, SPOCD1, CEP131, RWDD3,
DHRS7C, RFFL, SLC39A1, TMEM119, TPX2, SRRM1, ZNF497, URB2, HSPBP1, H2AC1, BRPF3, OSBPL9, TRIOBP, ELOC, MCM6, HDGFL2, BTD, RWDD1, BRD2, ADAT1, NDUFB11, HIRA, ARSA, CCDC71, FZD1,
RTF2, PPEF1, SLC39A9, GALE, CUTC, FAM91A1, NUP214, SMC5, SRGAP2C, BEND3, AP5Z1, SPG21, PHPT1, MBTPS1, HMBOX1, NEMP2, EXOC4, FZD2, IK, VPS26B, TMC8, MMP2, PRKCD, CLPX, EML2,
ANKFY1, TLE3, PDK1, RUVBL1, PKN3, DLGAP4, P2RY13, ARX, DTYMK, CD79B, CCDC117, NDUFAF2, CTU2, KIF17, TSPAN3, SAMD4B, SPAG5, SLC38A12, SLX9, CDC42BPG, POLR1D, MAGEA12, PPIL6, ETV1, PLOD1,
CHADL, CERS1, ZMIZ1, NHSL3, EIF2AK2, C19orf84, H2BC11, TIMM50, CTNNBL1, SEC61A1, TMPRSS6, SYNE1, GPD1L, CCDC146, PI4KA, LFNG, PPP5D1P, ZNF736, VCP, RPS27A, MMS22L, PPARGC1B, UEVLD, KAT7, ZC3H6,
MUTYH, HERPUD1, KATNIP, MVB12A, NADK2, PPFIA1, MFHAS1, GABRQ, POU4F1, B4GALNT4, LZIC, ORAI1, PUF60, SLC12A2, SHC1, XIAP, POLDIP3, ZNF44, IFT140, TIGD3, ZNRF4, FRYL, BSND, ACTG1, WHRN,
PDZD8, KPTN, HIPK4, AP2B1, RBMS1, IGLL5, PBXIP1, LINGO1, TOLLIP, ZNF721, HIP1, TSTD2, PHC2, SEZ6, TEC, ANKRD28, RSPH14, BOLA3, SEMA4F, FAM110A, PAIP1, AMER1, SLC4A5, INPPL1, GPR68,
PDCD6, NPHS1, SLC25A25, CYP4F3, AQP6, RBM14, PXMP4, COL9A2, USF3, OSGIN2, TENT5A, ZNF689, NUBP2, SLC26A6, FBXL2, LIMK2, ZNF100, SLC11A2, ZNF839, RPL17, STAG3, SYNGR3, CAPN2, ACAT2, WAPL,
GALNT16, CAMK1, BORCS8, RMI1, ABCB7, MPND, MGAT5B, PPP1R2, PLCG1, MGRN1, TBX6, WDR27, PIGS, GFAP, TUSC3, ZNF17, SIX5, ATP13A2, HDAC4, AASDHPPT, CSH1, TUBA1C, FAAP20, HAGH, HS2ST1,
ZNF559, EVI2B, PRKAB1, HIRIP3, SLC33A1, PACSIN2, ZNF799, EIF3F, TWF2, ZSWIM8, ZNF524, GORASP2, PIK3R5, KLHL17, MINK1, IGSF9B, SPCS3, DCUN1D1, NUFIP2, ZNRF2, EP400P1, TLE4, PHF1, VAV1, SLC19A2,
CD320, LCTL, ASPHD1, STRIP2, ARFGAP2, DNHD1, CYB5B, SLC12A4, CAPRIN1, RTCB, IREB2, DTL, CHDH, STK17B, HAGHL, RHOF, DPP7, ZC3H14, DARS1, DMGDH, ERI3, ZBTB1, GTF3C5, CCDC61, SNX32,
TNRC6B, KATNAL2, PPARD, NEMP1, LAS1L, TTC23, CINP, CLTB, CEP68, SLC39A13, MRPS14, AP4M1, ZBED5, CRIPAK, FUZ, COPE, HMGB3, BUB1, RPUSD1, RARB, ZMYM6, AKAP1, RCE1, PLEKHA8, PRTG,
FOXO6, VMP1, DAD1, TCIRG1, ATF4, WDR4, EXD3, EDF1, SPATA2, PHYHIP, STX8, ZNF774, NUP88, ATG4B, CPNE7, SIGIRR, SNPH, SEL1L, VPS35, CHCHD2, DDX54, OTUB1, PHRF1, HEATR5A, CTPS1,
PSMA1, SIGLEC14, XRCC1, AKR1E2, SMAP2, TDRKH, SRSF4, TP53INP1, ANO8, SLC6A12, SLC7A1, GTF2IRD1, FOXRED2, SIRT1, COQ8B, FAH, ACADL, LYSMD4, ODAD4, FLII, NOM1, LCE1C, OSGIN1, DNAH6, HSPA5,
MNT, SLC1A4, COL27A1, SLC46A1, CNOT6, SLC2A8, DIP2A, CHAMP1, PROCA1, STX6, PLA2G15, MYO1D, APBB2, TPM4, PRRG2, RBM48, NUP62CL, NAGLU, ZPR1, RBBP6, RITA1, SAXO1, AKR1D1, PRKAR2B, DPH2,
PTCD1, ANKRD49, AURKB, HYKK, TMEM91, RNF40, RHCE, HTR6, PRDM10, RBM26, MFAP3L, ZFAND2A, SPACA9, POLR2I, NPTN, ABCB8, CTBP2, PPIL1, PPM1D, CLBA1, RBM39, TUFM, C5orf24, LRP10, NACC1,
FANCC, CANX, CENPI, CCL2, CACNG5, DMAC2L, B4GALT4, HMGN3, WDFY1, DNASE1L1, NR3C2, PDCL3, KIF16B, FKBP10, UBE2O, TBCB, TSNARE1, BPGM, LSS, ZNF654, GLRX5, SLC8A2, BRCA1, PEX1, RAD1,
GINS4, ITSN1, COA1, EHBP1, TBXAS1, CRYBB1, RUSC1, JUND, PGBD5, CYTH4, WDR38, DSG2, ZNF775, SLC2A12, GYPE, HK2, PRX, TMEM44, SLBP, UBE2E3, TIMCC, LSM14A, RPSA, EIF3L, TIMM17B,
EEF1E1-BLOC1S5, CALM3, GK5, SUOX, NLK, YPEL1, RGS19, RNF167, PRXL2B, ATP6V0A2, ADIPOR1, AHNAK2, DTX1, CKS1B, GRAMD1B, CACYBP, PQBP1, CHURC1-FNTB, FHIP1B, HRAS, APOO, FBXL20, RASGEF1B, HDGF, GET4,
LRATD1, GP9, DERL2, RER1, TTC39A, FANCB, ABCC3, HLCS, UBFD1, TECPR1, NT5C, MIS12, PDE2A, H2BC15, NAA38, POLR2B, SLC35A3, ITGB3BP, EHD4, ZNF347, POGLUT2, ZMYND19, BAIAP2, RHOH, KBTBD8,
PFDN6, DCP2, ADPRH, NEIL1, CELF5, HPS6, ANKRD6, PRKRIP1, LRRC74B, IL15RA, MRTFB, MED8, TBL1XR1, NBEAL2, IARS1, TAF4B, CAPN10, HNRNPLL, BST2, IPO5, MTCH2, OTOF, POC1A, MDS2, SNAI3,
TRIM56, LENG1, MACO1, TG, NCK2, RAB33B, HNRNPDL, SMKR1, RHOBTB2, ALDH4A1, CYLD, ZNF117, RARS2, MTMR12, DCTN4, SEMA7A, LRRC45, RUVBL2, MARCHF7, TMCO1, GALNT1, SMG9, TLE5, OLFM1, HSPB1,
RHBDF2, SAT1, SYNGR2, DDX49, RALGPS1, RAB37, MFSD2B, NUDCD1, PPFIBP1, AMDHD2, CTDSP1, ACBD6, AKAP8L, ATAD3B, ZC3H12A, ZNF440, ATE1, NARF, CTSA, HSP90B1, CYB5R3, ABCA8, JRK, CDC20, PGAP4,
CCDC112, TMEM60, ID1, MED29, TMA7, RBM27, OAT, ZNF195, DCAF11, SMG8, ADCK1, PIEZO2, HNRNPC, DNAL4, OSCP1, NME4, SERINC5, LMCD1, GRK4, PARPBP, ARIH2, PLAAT3, RNF182, PGD, PNPLA6,
COPS5, PRKCSH, TMEM161A, RAD9A, RBM42, ZNF574, SNUPN, MISP3, TMEM129, SVOP, RECQL, POU3F1, ADK, CYP20A1, ERICH2, CNGA4, CDK2AP2, IL12RB1, BMP2K, YBX1, ZSWIM4, SAFB, MZT1, GTF3C2, DRC4,
PPA2, ENOPH1, ITIH5, AHDC1, STMP1, PLEKHG5, SERPINH1, ZBTB18, CDC42EP2, MPV17L2, PTMA, PAH, VPS37C, TFB1M, ZMYM3, PRDX4, HMGN5, MED25, PRPF40B, LYPLAL1, KLHDC8A, ANKS3, BPI, FRMD4B, SNRNP48,
POLN, EVI5L, SLC9C2, LMNA, RAB39A, PLEKHA6, ZFYVE28, NUMA1, FLYWCH2, UNC45A, RAB5A, KDM2A, EDRF1, DPH6, C7orf25, PPP2R1A, STOML2, MED16, LIPA, CCL26, CREBZF, XPO4, TRIM62, IFT27, APPL1,
NDST1, AACS, GPHRB, KIFBP, RAB40C, LIN9, FAAP24, SLC20A1, RAPGEF3, SMG7, RPL18A, RSAD1, PAX8, TRAPPC14, GAMT, SERTAD2, AARS1, XRCC3, ABAT, LMNTD2, SH3BGRL3, ZNF683, GRIA1, NCBP3, CFAP69,
SPATA9, TEX38, AHSA2P, BRD8, GID8, UQCR11, MOSPD3, ADGRE2, IFT54, PHTF1, CCNC, RNLS, POLR3GL, SRSF5, DPP3, LRRC8D, C1QTNF6, HNRNPH2, TUT4, ZNF850, BRF1, KCTD9, GSN, PTRH2, SLC24A1,
HOXB6, ABCA7, STARD7, LGALS9, MAPK1IP1L, SNX29, SELPLG, UBTD2, FKBPL, TM7SF3, DMWD, SBF1, SIGLEC1, PDZD7, DDX39A, TULP3, ZNF672, ZNF556, FAM217B, SKA2, ING1, MORC2, ANKRD13C, SLC45A4, RILPL2,
MFSD8, CBX1, SF3B5, FANCM, TULP4, DENND2B, RSPH4A, ZNF419, CAB39L, TRAPPC2L, GRAMD1A, CIAO3, SAP130, FBXL19, NAXE, PPP2R2D, RASGEF1C, RMC1, IL17RD, ETFDH, ASAP3, CNR2, RTRAF, DCAF15, STMN4,
CCDC137, PPM1F, PLEKHG2, SCNN1A, RUNX3, ARHGEF19, GAN, CALM1, DAGLA, IGLV6-57, MTA2, CFAP263, STRBP, RPL17-C18orf32, ADSS2, AOC1, MKNK2, TRIB2, SCAF8, ARVCF, CETN2, AKAP13, PRDX2, ARHGAP45, VIRMA,
CA9, GOLT1B, CLU, MAN2A1, TMEM11, EYA3, WDR74, HNRNPR, DNAJB2, LIAS, ZNF486, SUCLG2, RAB3A, FAM81B, TDH, RASSF3, KCTD6, ARL6IP6, MAP3K12, LPIN1, SRSF3, ZFTRAF1, TMEM79, PDPK1, ETFA,
PELI3, VPS37B, PLIN3, KCTD3, OR6S1, FKBP2, LTN1, CBLN1, CALR, JSRP1, PRPSAP2, DLGAP5, TXNDC12, SGSM1, H2AC12, TAB2, TIPE1, SEC61G, CDK5R2, ACSL1, ZNF718, BAD, DEPDC7, GNAZ, ELANE,
NPC2, DHTKD1, ZNF430, WASHC4, GALNS, CCZ1, TGFBR3L, RALBP1, PHF12, MXD4, ZNF669, RNF187, H2BC26, DNAJC17, GPR180, INSM2, USP45, NDUFA12, FAM135A, APBA3, FPGS, PEPD, ZSCAN2, ADAMTS10, CYB561D1,
LYST, SLC25A23, IKBIP, FGD2, CHTF18, GAK, GPR137C, PLEKHA7, SLC35D4, ST8SIA6, CAPN7, SRP9, ANKRD13C-DT, N4BP1, TAF1D, MRE11, NCAPD3, MED13, RERE, MSH6, ZMIZ2, RSBN1L, RPS6, SH3TC2, ORMDL1,
SYT10, UBE2T, GABARAPL2, IMPA2, LAMTOR1, ZNF57, APRT, CHD9, TK1, FAM25C, ADAMTS13, CISD1, EMC6, KIAA0319L, PSMA3, NICOL1, PALS1, DMTF1, PDE1B, PTK2B, TSEN54, ZFYVE21, IER5, NUDC, PIP5KL1,
PARM1, SOD2, NQO1, ATP6V1E1, MYEOV, TEDC1, NAA60, TMEM143, CDYL, IFI30, DYRK1B, ATIC, ZNF136, RAB3IP, FBXO2, SETD1A, MARCKS, ARID5B, PABPC1L, PRMT1, ANGPTL6, DDB1, COX8A, CSAG1, FBXO5,
DERL3, HK1, POM121, MBD3, ACER1, ALDH8A1, DNAAF3, RAC2, BPTF, ITGA3, C9orf85, DACT3, CCND1, SDF2L1, VAT1L, BLZF1, ONECUT2, SAR1A, ARSI, ARAF, STRADA, SFTA2, PANK2, MBIP, RAB32,
PRKAR1A, AKR7A2, RUMY2, COQ9, STAT6, CHCHD3, ACKR2, TAF15, GFI1B, ARL2-SNX15, CST6, CCDC81, ARL17A, PLA2G3, TACC3, MIDN, HSF2, ACTA2, KHSRP, PSMC3IP, SLC25A29, PHF6, SMAD3, RELCH, HES6,
NCAN, RIMKLA, GAS2L2, TBC1D17, KLHL20, NEU1, BEST1, TICRR, MICALL2, TFRC, CCDC8, CD244, HNRNPUL2-BSCL2, ZBED11, MEF2B, MMP28, SLC4A8, IL2, PTP4A1, RDH13, TET3, PRR11, GGA3, TMEM70, CELA3B,
BABAM1, TRAV41, BCL2L13, MOSPD2, ADISSP, NAPA, RNF44, MRPL28, SMG6, PTRH1, CD276, ZNF414, HTR3D, PAXBP1, MARK4, NXPH3, PWWP2A, OSTC, CTSV, NKAIN1, TMEM53, WBP1L, SCOC, FLVCR1, ZDHHC20,
NDE1, ASS1, TMEM205, SHCBP1, GRPEL1, HOXB7, MICOS10, PCNT, TPRG1L, N4BP3, TKFC, ANKRD37, SS18L2, GAREM2, OPRL1, SGK1, AKAP11, RTN4R, SHPRH, DAB2IP, NUP93, RBM23, ARPIN-AP3S2, TTLL3, HUWE1,
SMYD3, KANSL1L, SLF2, NSFL1C, RAD54L, SLC2A9, COG2, GIPC2, STXBP4, PDS5A, CRX, AOX1, SMAD5, SCAMP1, OXR1, CYP46A1, TMEM229B, NMRK2, TARS1, AQP1, B4GALT7, CCDC142, LETM2, PAK4, STH,
ALAD, ACTB, TRAPPC2, PCTP, GGH, TOE1, PIK3R4, ZCCHC17, PXK, MARCHF10, ZNF691, SIRT5, TSLIG1, COLGALT1, PRKD2, PRDM2, HNRNPA0, TEKT1, HPCAL4, AGPAT1, TOM1L2, PIN1, NPRL3, PFN4, FAR1,
GCNT2, PIM3, ZNF789, ZNF837, XRRA1, KLF10, STT3B, FOXO1, HSD11B1L, KCNG4, MDGA1, SPATC1L, TFEB, SIPA1, C5orf22, NIPSNAP1, THUMPD2, VGLL4, TRIM24, ARID1B, DEF8, GPR19, FYN, ZNF519, THAP1,
C21orf58, YPEL2, TAS1R1, CC2D1A, NCAPG, ZBED8L, NAA10, CHURC1, MYOM3, CFAP43, CTAGE1, CTH, HP1BP3, KCTD17, PLEKHA3, RCL1, NR6A1, FDFT1, KIFC2, CUL3, ZNF626, CTDP1, SH2D3C, CENPA, HLTF,
ZDHHC8, ZNF597, ALDH2, SLC44A1, LAPTM5, PABPC1, TMEM132B, CTSH, JUP, CCDC34, TMEM41B, RBBP5, MYO15B, SLC25A15, SYNPO2L, UBE2S, SPG7, EPS8L1, ZNF512B, FAM241B, E2F3, C6orf89, HID1, PGCKA1, ANXA4,
ZRANB3, MRPS15, EXOSC3, KCND1, LILRB4, HACE1, MATR3, GPR137, CLPTM1L, EEIG1, TMEM51, ALKBH6, GLB1L2, MCCC1, PPP6R2, CSNK1G2, HCRTR1, IFT80, PSMD9, RND1, KLF13, EXOSC10, FBXL15, VSIG10L, NUMB,
PRR4, B4GALNT1, MIA2, CLSTN1, ALKBH2, FAM120A, STX1A, LAMP1, OTX1, DNAJC9, NDUFA7, BRMS1, STIP1, GINS2, CSDE1, ZNF655, FBN3, CCDC194, POLE, FXR2, ZSWIM6, C20orf203, KDM6A, RNF149, TTYH1,
ITGA11, PATL2, RFX3, MAN2C1, CFAP410, CNEP1R1, ADGRL1, DCTN3, DPF2, OGG1, ZUP1, MED24, CD74, HEY1, CAPN11, GMPPA, EEIG2, PAPLN, CDK5RAP1, KLHL21, PACSIN3, OARD1, PGK2, GLYR1, DPF3,
ARHGEF1, CCR5, TBC1D9B, LMBR1L, AKT3, PCDH12, NELFA, SF1, PHF21B, SSTR3, NDUFA3, ADCY6, BTN2A1, MLH1, ZNF738, COX14, KRABD3, GFER, MMAB, PRR5, ATP5F1D, SH3BP5L, SPOUT1, LMTK3, ITK,
DUSP9, LUC7L2, CHD6, RNPC3, MIF4GD, ZNF555, TOR3A, ABCB10, SORBS1, ZDHHC9, RRP1, LMNB1, SACK1G, ARHGAP40, CCDC188, PSAT1, BCL2L1, CRTC1, SURF6, IL4R, BAHD1, PRPF40A, RAB4B, SLC29A4, POLG,
DUS1L, KLF7, GH2, HERC3, TTK, KLHL36, AP3M2, ADD1, ALDOA, GTF2H2C, ZNF473, NUDT22, GPN2, COPG2, EED, TAGLN, TADA3, SLC16A1, SIL1, CCDC102A, RFC2, AARS2, CHD4, GTPBP6, ZNF785,
DAPK3, EEF1E1, PIK3C3, UBE2F-SCLY, DUSP8, MIIP, GSDME, CBX4, L3MBTL2, ATPAF1, IFI27, AKAP8, ITGB4, SNIP1, ELAVL1, DRC10, PLAGL2, NCDN, B3GNT3, TIPIN, ZNF618, NR1H4, PEDS1-UBE2V1, ICOS, CMKLR1,
CCNK, PLCL1, SLC25A28, CHERP, MED13L, USP42, PPIF, ADORA2A, ICMT, LIN37, UNG, DHCR24, NLGN2, ZNF582, NMRAL1, MASP1, MRC2, ZNF536, ZNF34, CNN1, MAML1, COX6B2, RECQL4, NABP2, PKP4,
EFHC1, RABGGTA, ERICH1, PKIB, SRGAP2, HAVCR2, TMEM9, SUFU, PTPRU, ZNF697, MARCKSL1, DDX55, IGSF9, UBE2F, CPSF4, PCID2, TOMM40L, MARCHF3, MICAL3, KMT2D, NCBP2, GMNN, TNRC18, ZNF280B, PCMTD1,
PPHLN1, SNX18, RWDD2A, MBD4, HSPA1B, ACTR1B, FAM194C, FAM174C, HJV, CENPX, GTF2A1, SCUBE1, AHCY, HPN, MCM7, ABTB1, HABP4, FKBP3, PPM1B, HSD17B10, RNF220, BMP7, FANCD2, HGS, CCDC7,
RFWD3, ITGB5, AIFM1, CORO7-PAM16, ANKRD31, NR4A2, RNF214, GPR107, ZSCAN25, PRPF31, COX11, CFAP36, RFX1, MAPK14, TMEM98, CTTN, TRAF2, SNRNP35, DCAF7, MTMR8, TMEM18, DGKZ, RAB11FIP2, GPC2, UBE2J2,
ADIPOR2, HIF3A, CNTRL, MICU2, CDC42SE2, SRPK1, RIPOR1, TMEM50B, FASN, CASTOR3P, P3H4, CLHC1, WRNIP1, BCL2L14, NFAT5, SPATA33, METTL3, YIF1A, KAZALD1, TBCA, NEK6, ZNF443, PRAM1, SDHAF1, CDK5RAP3,
VSIR, MAST3, DYNLL1, RASGRP3, TPCN1, ARMC10, PROC, PMEL, CALM2, CHTOP, VPS28, IMMT, AMBP, RYR1, BAIAP2L2, RFX2, PPIA, TARDBP, PER2, TBC1D28, CATSPER1, CDK18, CACNB1, CYC1, POLD2,
SF3B2, ZNF514, CTSB, EHD1, LRTOMT, PEF1, DCAF4, PPP1R13L, METTL14, CAMKK1, E2F7, LPXN, MAP4K4, CPT1C, MSRB2, BRD3OS, HMGN1, ZSWIM1, DGCR2, EEA1, ADPGK, NCOA2, STX1B, P4HA2, TYK2,
SMAD6, SGPL1, METTL5, BLM, SCLY, SLC66A1, CGB7, RAB40B, FSIP1, FBXO24, CITED4, MAPRE2, WDR45, NFYA, NACA, PET100, ADAP1, CIROZ, ATP6V0E2, BST1, ANXA5, MORN4, BTN2A2, SHARPIN, NOP56,
KIF19, KIFC1, ZYG11A, ADAMTS14, BMP8A, PBX4, COX8C, ZKSCAN5, KDM3B, ZNF362, IL17B, ATP6AP1, NOC4L, SNX14, INHBE, CHRNA6, BCAR1, BUD23, SYCP2L, ADAMTSL4, S100PBP, CCDC66, LMO4, PIK3R2, WDR19,
DRG2, PEX3, CCDC87, DYNLT2B, MLX, WDR81, SLC35E3, PTGES2, AHCYL2, HTT, NDUFS7, MCFD2, WDR25, ACOX1, CPSF1, ALDH3A2, DNAJC13, CHRNA2, TAS2R14, NKIRAS2, FSCN1, C2orf92, TTC19, HSPA14, MRPL27,
MICAL2, NOP14, ZNF275, PIK3IP1, NAE1, POFUT1, KATNB1, IGFL4, C11orf65, FTSJ1, PHLDB1, MAD1L1, TFG, ORAI3, ZNF317, RAP2B, SLC25A19, TEF, PAQR7, ANKRD16, OR13A1, PARVB, ATG2A, GRM4, NDUFS8,
GPR17, KIAA1755, DNLZ, CHAF1A, MYO15A, PLA2G4E, PLS1, COPS7B, DDX60L, PCSK7, WNT7A, CIT, PLPPR2, ZWINT, NOX5, MPHOSPH8, CIBAR2, TMEM218, LCP2, PPP1R14B, ANP32E, RRAGA, PCDH1, RBMX, DLK2,
IGSF3, WASL, CARD11, TRAF6, ZNF84, JAML, PGP, ALG11, SLC23A1, SPRING, SLC25A6, CFD, CTNNBIP1, ZMYM5, SMPD4, PPCDC, GRSF1, CFAP126, METRN, TRNP1, GSTZ1, CFAP157, ABR, FGF6, MIEF2,
ZFC3H1, WHAMM, ZNF891, TTC14, MDH1B, CCL24, POC5, CD81, TENT5C, PPM1G, SLC29A3, RELT, RSRC2, EHBP1L1, ZNF780A, RAB11FIP5, ABCB1, TTC9B, CYB5R5, NCOR2, MARK3, BFSP2, H2BC12, NDUFA11, BORCS5,
CRK, CFAP184, DRAP1, P4HB, PSME3IP1, ATXN7L3, MRPS27, OTUB2, SYBU, SFTPC, ANXA2R, NUDT16L1, DNMT1, ZFYVE26, QPCTL, NAT9, GTF3A, GTF3C1, CNP, ZMYND8, NCAPD2, STK38L, KNL1, NCF4, HNRNPUL2,
NUDCD2, HASPIN, CYRIB, DYNC2I2, DPY19L4, TAOK1, SCAMP3, TRMT112, TMEM108, C19orf44, NIP7, HLA-DRA, SLC8B1, TMEM8B, RAB1B, PHLDA2, BTG2, EPPIN, TJP2, TMEM164, IFI6, P2RX3, GPBP1, PPP1R3B, HSPB6,
BBC3, SNX13, DCUN1D4, NDUFS5, UBN1, NTHL1, SLC4A1, PNP, ACSL4, MYRIP, RPL7A, ASB2, STRA6, NOTCH3, MAN1C1, STRN, LDHD, EXT1, TRAPPC5, MFGE8, FADS2, MDN1, H2BC17, ABLIM2, ASPH,
NR2F2, ATF7IP, TMBIM6, EGR4, KANSL1, KANSL2, DEAF1, CENPE, RBM4, FUT6, MORN1, HPD, LRRC20, RPS7, VANGL1, LPP, HINT2, ERCC1, SSC4D, SSBP3, TRAPPC9, CERT1, ZNF638, GGTLC2, FHAD1,
ANKZF1, MTURN, UCP2, EDA, LIMCH1, DNPH1, INTS1, CLP1, COA7, H3-3A, SH3BP5, MED7, CENPB, ZZZ3, F2, DEUP1, CIZ1, GNE, TNPO2, N4BP2, SNAP29, MCM4, CAPNS1, RXRB, GRB2,
NFKBIB, ADAR, RASAL3, INO80, ECD, DOK7, VPS36, B9D2, MPP2, SMN1, BCR, HOXC9, DHCR7, PRKAG2, MYH14, ARMH4, H3C15, TOP6BL, CACTIN, LPCAT3, YPEL3, ZNF175, SLC9A8, SNRNP40, C1orf167,
KIN, DCLRE1C, ERICH6, PAX5, FASTKD2, DAZAP1, ABCD1, MPC2, CTTNBP2NL, SIGMAR1, IBTK, PUS1, ATP1A3, HMGN2, TLCD3B, DNAJC30, YIPF3, OR5B21, GGNBP2, GNPTG, DHRS13, OGFOD3, TTC32, CHMP1A, KRT4,
PSMF1, RBL1, RPS29, CNGB1, PNN, RBBP4, SRXN1, CRYBG2, GTPBP3, SANBR, FLAD1, TMEM222, PPP6R3, TNNC2, SNX19, ZNF441, YEATS2, DNM1, LAMTOR5, PIP4P1, ZNF253, SMU1, GPR161, PTK7, MLEC,
PHF20L1, CISD3, PFKFB3, EMP2, SUZ12, CLPTM1, ACAT1, DLX2, MB, ZNF324, ALG12, RHBDD3, LRRC56, RBM47, RNF26, TPGS2, PRKCQ, NCOA5, ERAP2, KIAA1671, GET1, SFXN5, MMP24OS, ELMOD2, SF3A2,
AP1AR, PIF1, ZNF385A, ZNF8, NLRP3, PPIL3, GRM6, VAMP1, SPTBN2, SCFD2, MAST4, SEC14L2, TASL, ZNF584, KIF1B, PER1, CEBPG, USP54, ETV4, CDC42BPA, CDA, GRWD1, FAM32A, JAKMIP1, FIBCD1,
RNFT2, FRRS1, CCR4, RASGRF1, HPS1, ANKRD13B, CCDC134, FAM241A, COLQ, SUSD3, MTRR, CFAP107, ABCC5, ENTPD7, AKR1C2, ST6GALNAC6, PDXP, PXMP2, PTPDC1, KCTD7, CYTH2, LTV1, UVRAG, TULP1, MAPK8IP3,
SDSL, FGF17, FOXK1, LPCAT2, REPS2, POLR1C, EMILIN1, PTPRS, JCHAIN, SLC25A4, SSUH2, ZBTB5, CNNM2, C11orf98, KAT2B, KLC3, MLF1, LMNB2, ARHGAP26, CCNT1, SEC23IP, NR1D2, PKIG, SAMSN1, MAGOHB,
POLD1, PSPH, UBR7, SON, DCP1A, BMP8B, PARP2, KLF5, IDH1, PHB1, GTF2I, KPNA4, CLUL1, ZNF143, FGFR2, TRAFD1, STAT3, CTRC, NCLN, SPSB3, ABI3BP, HDAC11, CRAMP1, CCT6A, ANAPC4,
FHOD3, GDPD5, TBC1D14, ZNF628, BCL7C, HTR1D, LARP4B, CIAPIN1, GFOD1, USP7, RALB, EIF1, MTX2, SHMT1, SLC30A1, SPATA1, GATA1, HSBP1, ETV5, ERGIC1, SDF4, ACOT7, USP14, TRMT13, CNOT3,
ZBTB21, CDK1, TSPYL1, PPP1R3F, HDAC1, WSCD1, GYS1, MPV17, FOXJ3, BRPF1, MTFR2, DMXL1, SYNRG, FMN1, ADPRHL1, HAUS7, GRK6, CD19, NCBP2AS2, KCTD2, PRMT5, EFCAB14, CEACAM19, GAPDHS, BSG,
APAF1, HIBADH, CHCT1, FADS3, EDEM3, TMC7, MYDGF, VAPA, NME7, S100A16, SARAF, EIF3I, ELAC2, AGBL5, TLE6, KATNBL1, EIF4A2, GCSAML, MARCHF2, DEPDC5, KRT77, OCEL1, ANXA6, NXPE3, TMEM201,
GCKR, NUCB1, ZFAND6, ZNF211, TGFBR1, EFCAB10, OTUD5, AGPAT5, SEMA6B, SLFN12, REV3L, MTR, LNX2, TMEFF1, SRGAP1, USB1, VTN, KMT2A, ZNF652, FAM78A, COPZ1, CHEK2, TESC, LMLN, PYCR2,
PTTG1IP, EIF4A1, COL26A1, SLC46A3, KHDRBS3, SCAI, RCAN1, HYCC1, LRRC10B, HEY2, HOMEZ, TMCC2, RAB36, SLC25A47, C12orf56, CCT8, PAXIP1, SH2B3, AP1M2, SLC43A2, RPLP2, CHRNA3, MYH11, KMT5C, CLCN2,
CARS2, ERV3-1, EYA2, C1orf74, SRSF2, IPO9, ELP4, MRTFA, BCL3, STAP2, NUCKS1, ERCC2, LRRC23, SYN1, BAMBI, CUL4A, SMC4, SPAG7, SH2D3A, MYH10, KLHDC9, TSPAN33, MTRES1, CD79A, XYLB,
RANBP9, COMMD6, UBE2H, BBX, HM13, MAGI3, HMGCS1, LONP1, ATOSA, ADGRG2, RANBP3, SEMA6C, DECR2, HSD17B2, TASOR, PLOD2, SP100, MRPS18B, LMTK2, YOD1, OLA1, JAK2, GFPT1, SEZ6L2, GLCCI1,
WDCP, CHKA, ORC6, TAOK3, PKN1, NOL9, EFCAB13, HGFAC, VPS33A, YAF2, NLRC5, OR51B5, SNRPA, EFR3B

Transcription factor: RBM25 (RNA binding motif protein 25)
